Compounds and their targets, DGIdb
Organism: Homo sapiens

ANDROGEN RECEPTOR ANTISENSE OLIGONUCLEOTIDE AZD5312: AR (TTD)
PS-178990: AR (TTD)
ASCJ-9 topical: AR (TTD)
RAD-140: AR (TTD)
Testogen TDS: AR (TTD)
ZANOTERONE: AR (TTD)
GLPG-0492: AR (TTD)
7A-METHYL-19-NORTESTOSTERONE,MENT: AR (TdgClinicalTrial)
LIGANDROL: AR (TdgClinicalTrial)
ANDROGEN RECEPTOR ANTISENSE OLIGONUCLEOTIDE EZN-4176: AR (TdgClinicalTrial)
ASC-J9: AR (TdgClinicalTrial)
GSK2881078: AR (agonist, modulator; ChEMBL, GuideToPharmacology)
TESTOSTERONE CYPIONATE: AR (agonist; ChEMBL)
TESTOSTERONE ENANTHATE: AR (agonist; ChEMBL); CYP19A1 (NCI)
CR 1447: AR (agonist; ChEMBL); ESR2 (agonist; ChEMBL)
METHANDROSTENOLONE: AR (agonist; ChEMBL, DTC)
NANDROLONE DECANOATE: AR (agonist; ChEMBL, DTC, GuideToPharmacology, TEND, TTD, TdgClinicalTrial); NFE2L2 (DTC)
FLUOXYMESTERONE: AR (agonist; ChEMBL, DTC, GuideToPharmacology, TEND, TTD, TdgClinicalTrial); PRL (NCI); NR3C1 (DTC)
ETHYLESTRENOL: AR (agonist; ChEMBL, DTC, GuideToPharmacology, TTD); GMNN (DTC)
DROMOSTANOLONE: AR (agonist; ChEMBL, GuideToPharmacology, TEND, TTD, TdgClinicalTrial)
METRIBOLONE: AR (agonist; GuideToPharmacology)
ANDARINE: AR (agonist; GuideToPharmacology)
MIBOLERONE: AR (agonist; GuideToPharmacology)
APALUTAMIDE: AR (inhibitor; CGI, CIViC, ChEMBL, GuideToPharmacology, TTD, TdgClinicalTrial)
DAROLUTAMIDE: AR (inhibitor; CancerCommons, ChEMBL, GuideToPharmacology)
REZVILUTAMIDE: AR (inhibitor; ChEMBL)
GALETERONE: AR (inhibitor; ChEMBL, DTC, GuideToPharmacology, TTD, TdgClinicalTrial); CYP17A1 (inhibitor; ChEMBL, GuideToPharmacology, TdgClinicalTrial)
PRUXELUTAMIDE: AR (inhibitor; ChEMBL, GuideToPharmacology)
CLASCOTERONE: AR (inhibitor; ChEMBL, GuideToPharmacology, TTD, TdgClinicalTrial)
APC-100: AR (inhibitor; ChEMBL, TTD, TdgClinicalTrial)
HYDROXYFLUTAMIDE: AR (inhibitor; DTC, GuideToPharmacology, TTD); NFE2L2 (DTC)
PF0998425: AR (inhibitor; GuideToPharmacology)
JNJ-63576253: AR (inhibitor; GuideToPharmacology)
ARD-69: AR (inhibitor; GuideToPharmacology)
ARD-266: AR (inhibitor; GuideToPharmacology)
VK5211: AR (modulator; ChEMBL)
GSK2849466: AR (modulator; ChEMBL)
LY2452473: AR (modulator; ChEMBL)
ENOBOSARM: AR (modulator; ChEMBL, DTC, TdgClinicalTrial)
MK-0773: AR (modulator; ChEMBL, TTD)
